Transcription factor: ZFPM1 (zinc finger protein, FOG family member 1)
Species: Homo sapiens
Database: ChEA3 tissue library, pancreas
Content: genes co-expressed with the factor in samples of this tissue

Co-expressed genes (300):
ADAP1, SACK1E, SIGIRR, CRACR2B, BAIAP2L2, EPS8L3, RPL7P14, ARHGEF16, ENTPD2, RAD17P1, LLGL2, RBBP8NL, TMC5, GAK, RABEP2, CASZ1, CHTF18, ERN2, SLC17A9, SPACA4, ZMYND15, IRF7, SPIRE2, RP11-231C14.4, SULT1A3,
CDK11B, SCX, RP11-635N19.2, RNASET2, AKR7L, LRRC45, RNPEPL1, CAPN9, FSCN2, UBALD1, CBLC, GCC2, ARHGAP8, ELMO3, PLEKHA5, MLPH, ZNF205, AMN, SPATA20, GALE, CDK11A, SRC, CAPN15, WASH7P, ANKMY1,
PCYT2, KMT2B, KLK4, TJP3, ANKRD11, NPIPB11, WASH3P, ADCK5, PRR5, SIRT7, CIAO3, ZNF513, RAB40C, DGAT1, CNKSR1, CEP131, ZGPAT, ATP6V1G1P4, BICDL2, SPDYE4, DGKQ, NOXA1, CCDC24, FAM193A, CC2D1A,
ZBTB7B, ONECUT3, CCDC78, RTEL1, CLASRP, RPSAP16, PDCL3P5, LZTS2, GOLGB1, INO80B, CEP290, TCF25, FUT2, ANKS3, CAPN10, TRPM5, PGC, POLM, CCDC9, AC009977.1, ARID4B, NR1I2, PLEKHN1, SPPL2B, PFKL,
CACNB3, ZNF692, PNPLA2, HID1, PGGHG, TMC4, ARL14, MNMIP1, ESRP2, RABL6, FO538757.1, MUC6, RFX1, SRPK3, MYRF, DQX1, SFSWAP, SLC67A1, IQCE, TRIM11, TRPM4, RASSF7, UBE2FP2, MED25, E4F1,
GRAMD1A, MAMDC4, ZNF444, NFKB2, CTDSP1, BICRA, USH1C, RP11-737O24.3, USP36, PRKRIP1, GFUS, AC017028.1, CREB3L1, FBLIM1, RTKN, RING1, VPS9D1, ENTPD8, ZBTB7A, RASAL1, KMT5C, SLC12A9, ASL, DOCK6, LRSAM1,
FCSK, RP11-616K22.1, GPT, AC090286.2, EHMT1, PNKP, IGHMBP2, NAPRT, HNF1A, ANKRD13D, KIFC2, SGSM3, KCNE3, PROSER3, ZNF579, KLC4, FAAP100, ARHGEF1, WASHC1, DNM2, ADAT3, MUC3A, PRR12, HGS, CHMP4BP1,
BRAT1, SNRPCP19, LIME1, SYNE2, RP11-455J15.1, CARD10, PLA2G10, ZNF653, BCAR1, RP11-263C16.2, ZNF707, C6orf132, TRABD, PERM1, STXBP2, ACY3, DHX34, TBC1D17, INTS11, AC141586.5, PIGHP1, EVPL, REXO1, HSH2D, SLC22A23,
AXIN1, MROH1, TLCD2, MARK2, RRBP1, CARNS1, PICK1, DUOXA1, AGAP5, CYP2C9, LRRFIP1P1, CDHR2, DENND6B, CAPN12, TECPR1, CFAP44, CCHCR1, MAP3K11, NPIPB3, PRKD2, FAM177B, BOD1L1, FBXL6, GRTP1, CAPN5,
NEIL1, SHARPIN, ABCA7, IDUA, ASPSCR1, GOLGA8A, PTMAP1, MGRN1, TCF3P1, MTND4P24, DCST2, ZNF316, MGLL, TEPSIN, DDX51, PLEKHG6, MNT, KCNK6, FTLP14, RP11-759F5.1, CABIN1, TSEN54, SPDYE10, CDK18, GRK2,
TRADD, SLX1A, PGAP6, LPAR2, MUTYH, ZNF276, TPR, RP11-274B21.3, FZR1, ABHD11, PIDD1, DUS1L, RP11-640B6.1, VSIG2, GLI4, CSNK1G2, ASB6, SELENOO, TSNARE1, AC023283.1, FBXO46, SYMPK, KCNN4, MAP2K7, ELF3,
SPDEF, CES2, PKP3, RPUSD1, VWA2, AKAP9, SLC29A2, OFD1, WASH6P, MYL5, PCNT, BRF1, UCKL1, NPIPA7, SLC9A3, MST1R, ARRDC1, ANKRD9, ZFC3H1, CYP2D7, EPHB3, HDAC10, PPP1R16A, BCAS1, KRTAP5-1
